# ZNF93 (zinc finger protein 93)

Organism: Homo sapiens
Source: ChEA3 tissue library, endocrine glands
Content: genes co-expressed with the factor in samples of this tissue

Co-expressed genes (300):
ZNF562, WDR17, CYB5R5, RBM28, IRGQ, TIPE1, FTH1P21, RP11-390M11.1, SLC27A5, ZNF529, RTKN2, MAGEA6, ZNF20, PRKN, GSTT4, SLC36A2, EIF5AL1, PANO1, FABP3, CATSPERG, DMWD, GPR141, ZNF675, POLR3A, RPL37P2,
NYAP2, YBX1P10, BRDT, NGDN, MASP2, FUT2, ACTR3B, SMYD4, DBR1, CTD-2568A17.1, CSTL1, RP11-484L7.2, SGK3, NIM1K, DCDC1, C16orf95, ZNF442, RP11-15J10.8, RP11-815N9.2, L2HGDH, GGNBP2, SNRPB2, SLC43A2, ZNF506, SEPTIN7P2,
RP1-217P22.2, ZNF547, S1PR2, LGALS9C, CHIAP2, GIPR, SPATA2P1, CGAS, RP11-157L3.11, BLM, ZNF665, LCTL, DUSP28, SEM1, RP11-486A14.1, BMS1P17, OR1N2, SUMO2P3, RP11-428O23.1, SPAG11B, AC092610.12, HNRNPUP1, RP11-718B12.1, RPS11P1, RP11-104C4.6,
CH17-8C20.4, FTH1P4, RP11-378G13.2, RP11-669B18.1, RBMXP2, AC068522.4, GLYAT, RBM48, RP11-58K22.2, TZMP1, RNF222, CLEC3A, RP11-216N14.7, AC011380.8, EPPIN, RP11-87C12.2, SFR1, RP11-613M10.9, RP11-34P1.1, RPS6KA5, TIMD4, CCDC74BP1, PTPN5, ZNF440, CPLX4,
CHRDL2, AC011530.4, RPL29P12, RP11-597D13.7, OR51E2, ZNF548, RPSAP36, RPL5P22, TRIM31, C1orf167, KATNAL2, ELOC, CDC42P6, GPX1P2, LIPT1, PGAP1, FTH1P5, PACRG, COA6, RD3, RAD9A, RIPPLY3, AMER3, RP11-343B5.1, ZNF141,
HSH2D, CTRL, LGALS9, CRTAM, CHCHD2P9, RP11-190G13.4, NLGN4Y, CACNG8, E2F2, AC009299.4, POC1B, TRABD2A, TCEANC2, IFI27, CDNF, NPM1P27, STRN3, CTD-2290C23.1, TAF8, FTH1P16, HLA-V, USP29, CHEK1, TMEM150B, UBAP1L,
ZNF614, RHBDL2, C3orf70, MATK, ZBTB25, PNLIPP1, TRIM73, RP11-536C10.3, CTD-2331H12.8, CEP152, ZNF347, RPL15P2, GLUD2, CYP3A5, RNF208, SPRED3, CMB9-22P13.1, C4orf36, NEGR1, PSMD10P2, RP11-288G3.3, PIAS2, LRRC74B, GSTO2, PABPC3,
CRLF3, NAP1L6P, RNFT1, C11orf24, SPAG16, AC139143.2, ZNF101, SCTR, SCRG1, PSME2P2, UGT8, MITD1, INO80C, SLC7A13, CEP76, ZNF844, FBXO24, UQCRHL, ARHGEF10, ADCY2, CRX, GBP6, LRRC7, LGMNP1, SETD6,
DTNBP1, RPL5P8, WDR62, ZNF808, SPATA31A7, TCF21, ZNF829, IGFL4, RP11-2I17.1, ZNF90, RP11-216M21.1, ZSCAN12, RP11-490G8.1, CRNKL1, KDM4D, NDP, AC004158.1, AL023806.1, DDX25, CSRP2, LIMD2, LRRC37A, HEPHL1, STEEP1, IZUMO2,
ZNF587B, RP11-531F16.3, TESPA1, SANBR, GOLGA8R, BRMS1, PCDH9, DNAJC17, BGLAP, GFOD2, MMS22L, RP11-542C16.2, TBC1D32, ATP5F1AP2, SPTY2D1, DUSP23, OARD1, NDUFV2P1, ATP5F1EP2, SREK1IP1, SPAG8, ZUP1, AP000662.9, MR1, ARIH1,
RIPOR2, WDR81, VHL, CCDC150, RBMY2FP, KIR3DX1, RRP15, PRDX2P1, CHP2, FAM221B, CCP110, GARRE1, PFN1P1, OLA1P3, AC016712.1, RP11-887P2.3, NMNAT1, GPLD1, SULT1C4, RP11-58E21.1, TBCB, STX2, SPATA21, SEC14L5, TTLL7,
FAM86B3P, C12orf60, ZNF417, GCM1, XRCC2, ZNF70, GSDMA, ATCAY, STRC, DRC8, METTL2B, MTPAP, MTBP, TAF1A, EMX2, ZNF28, TMC1, TIPIN, PLAAT4, DHX8, CCDC137, ZNF587, SPIB, ZNF726, RP11-108M9.5
